Organism: Mus musculus
Source: miEAA, GO Annotations indirect mature

microRNAs (4):
mmu-miR-291a-3p mmu-miR-295-5p mmu-miR-7a-5p mmu-miR-294-5p

microRNA set: forebrain-midbrain boundary formation (GO:0021905)
